Disease: optic atrophy 5
Species: Rattus norvegicus
Database: Alliance of Genome Resources disease annotations
Description: An optic atrophy characterized by degeneration of retinal ganglion cells resulting in slowly progressive visual loss with variable onset from the first to third decades that has material basis in heterozygous of mutation in DNM1L on chromosome 12p11.21.
Identifier: DOID:0111438
Synonyms: OPA5
Parent terms: is a autosomal dominant disease; is a Hereditary Optic Atrophies
Evidence codes: IEA electronic annotation

Associated genes (1):
- Dnm1l (dynamin 1-like): implicated via orthology, IEA based on DNM1L (Hsa)
